Organism: Danio rerio
Source: Gene Ontology annotations
Aspect: molecular function
Evidence codes: IBA biological aspect of ancestor; ISS sequence or structural similarity

Genes annotated directly (3):
- ninj1 (ninjurin 1): enables, ISS
- nectin1a: enables, ISS
- nectin1b: enables, ISS; IBA

Genes annotated directly: enables, IBA (5):
si:ch211-149e23.4, si:ch211-222f23.6, si:ch211-214p13.3, nectin4b, nectin3b

Further genes annotated to more specific terms (29):
cntn3a.2 zgc:113337 dscamb jam3b itgb1a izumo1 clstn2b clstn1 lrrc4.2 sdk1b cntn1a dscaml1 clstn3 sc:d189 lrrc4.1 lrrc4cb clstn2a robo3 lrrc4ba l1camb robo4 bsg cldn19 cntn3b ninj2
lrrc4bb rpsa cldn28 cntn3a.1

GO term: cell adhesion mediator activity
The binding by a cell-adhesion protein on a cell surface to an adhesion molecule on another cell surface or an external substrate, to mediate adhesion of the cell to the external substrate or to another cell.
Identifier: GO:0098631
Synonyms: cell adhesion molecule; protein binding involved in cell adhesion
Parent terms: is a cell adhesion molecule binding
Child terms with annotated genes: laminin receptor activity (1); cell-cell adhesion mediator activity (28); cell-matrix adhesion mediator activity (1)
